Organism: Homo sapiens
Source: miEAA, NPInter mature

microRNAs (19):
hsa-miR-1200, hsa-miR-1305, hsa-miR-29b-2-5p, hsa-miR-4263, hsa-miR-223-3p, hsa-miR-1257, hsa-miR-489-3p, hsa-miR-3127-5p, hsa-miR-1228-3p, hsa-miR-1268a, hsa-miR-4307, hsa-miR-3132, hsa-miR-379-3p, hsa-miR-384, hsa-miR-147a, hsa-miR-576-3p, hsa-miR-876-3p, hsa-miR-466, hsa-miR-544b

microRNA set: CACNG3
